Relations of Homo sapiens IGF1 in curated interaction databases, through Pathway Commons

IGF1 interacts with BANP (IntAct/BioGRID) [PMID 32296183]; CCN3 (BioGRID/HPRD) [PMID 10084601]; CCN5 (HPRD) [PMID 10358067]; CTSB (HPRD) [PMID 16051222]; E2F1 (BioGRID) [PMID 14681231]; ENKD1 (IntAct/BioGRID) [PMID 32296183]; FN1 (HPRD) [PMID 11344214]; GPX1 (IntAct) [PMID 11447105]; HNF4A (BIND) [PMID 14988562]; HNRNPL (BioGRID) [PMID 28611215]; IDE (BioGRID/HPRD) [PMID 1733942]; IGF1R (BIND/IntAct/DIP/BioGRID/HPRD) [PMID 1852007, 8452530, 11287679, 15604363, 21645859, 26027733]; IGFALS (BioGRID/HPRD) [PMID 9497324, 10823924]; IGFBP1 (BIND/IntAct/DIP/HPRD) [PMID 10350456, 10407151, 16924115, 22578544]; IGFBP2 (BIND/BioGRID/HPRD) [PMID 10407151, 11063745, 12810534]; IGFBP3 (BIND/IntAct/DIP/BioGRID/HPRD) [PMID 1383255, 9446566, 9497324, 10226805, 10407151, 10823924 and 5 more]; IGFBP4 (BIND/IntAct/DIP/BioGRID/HPRD) [PMID 7683646, 9722589, 10407151, 15642270, 16924115]; IGFBP5 (BIND/IntAct/DIP/BioGRID/HPRD) [PMID 9497324, 10407151, 11447105, 12810534, 15642270]; IGFBP6 (BIND/HPRD) [PMID 7683646, 10407151]; IGFBP7 (BioGRID/HPRD) [PMID 8939990, 14521955]; IGSF1 (BioGRID/HPRD) [PMID 11344214]; INSR (IntAct/DIP) [PMID 8452530, 26027733]; KLKB1 (HPRD) [PMID 10226805]; MESD (IntAct/BioGRID) [PMID 32296183]; MKRN3 (IntAct/BioGRID) [PMID 32296183].
IGF1 interacts with SOCS1 (BioGRID) [PMID 29991678]; SOX4 (BioGRID) [PMID 25969425]; SPCS1 (BioGRID) [PMID 33961781]; TCEANC (IntAct/BioGRID) [PMID 32296183]; TF (BioGRID) [PMID 11749962]; VTN (HPRD) [PMID 12810534]; ZDHHC18 (BioGRID) [PMID 30658672]; ZDHHC23 (BioGRID) [PMID 30658672].
IGF1 is in a complex with IGFALS (CORUM) [PMID 9795367]; IGFBP3 (CORUM) [PMID 9795367, 16818181].